Set: Pimples
Species: Homo sapiens
Database: Enrichr library DisGeNET
Set type: genes associated with a disease
Resource: https://www.disgenet.org

Genes (12):
- ADAM17 (ADAM metallopeptidase domain 17)
- CTSC (cathepsin C)
- ECM1 (extracellular matrix protein 1)
- EGFR (epidermal growth factor receptor)
- FERMT1 (FERM domain containing kindlin 1)
- IL36RN (interleukin 36 receptor antagonist)
- LPIN2 (lipin 2)
- PSTPIP1 (proline-serine-threonine phosphatase interacting protein 1)
- SLC39A4 (solute carrier family 39 member 4)
- STING1 (stimulator of interferon response cGAMP interactor 1)
- TMC6 (transmembrane channel like 6)
- TMC8 (transmembrane channel like 8)
